# Acebutolol Action Pathway

Organism: Rattus norvegicus
Source: SMPDB, Enrichment Map gene sets
Note: members projected from human orthologs

Genes (39):
Scn5a Kcnj3 Tpm2 Kcnj8 Kcnd3 Chrm2 Atp2a2 Cacna2d2 Atp1a3 Atp1b1 Prkaca Atp1b3 Kcne2 Snta1 Atp1a1 Atp1a4 Sntb1 Kcnj4 Kcnq1 Adrb1 Cacna1g Dlg1 Abcc8 Atp1a2 Kcnk1
Kcnj5 Kcnh2 Cacna1h Fxyd2 Atp1b2 Abcc9 Hcn4 Kcnj2 Cacna1c Kcnj11 Kcne1 Cacnb1 Kcna5 Slc8a1

Identifier: SMP0000296
